alpha-glucoside transmembrane transporter activity
Rattus norvegicus, Gene Ontology annotations

Enables the transfer of alpha-glucosides from one side of a membrane to the other. Alpha-glucosides are glycosides in which the sugar group is a glucose residue, and the anomeric carbon of the bond is in an alpha configuration.

Identifier: GO:0015151
Parent terms: is a glucoside transmembrane transporter activity
Aspect: molecular function
Evidence codes: ISO sequence orthology

Genes annotated directly (2):
- Slc5a1 (solute carrier family 5 member 1): enables, ISO
- Slc5a2 (solute carrier family 5 member 2): enables, ISO
